Set: MP_ABNORMAL_MORULA_MORPHOLOGY
Species: Mus musculus
Database: MSigDB 2026.2.Mm, Mammalian Phenotype Ontology
Description: any structural anomaly of the globular solid mass of blastomeres formed by cleavage of a zygote that typically precedes the blastula, typically after the zygote has divided into 32 cells
Exact source: MP:0012058

Members (18):
Ranbp2, Nifk, Tead4, Sars1, Zfp622, Sptb, Ddx10, Ttc4, Polr2j, Utp4, Tmx2, Cherp, Polr2b, Orc6, Clptm1, Isy1, Snapc2, Dhx37
